Gene list: cps1
Species: Homo sapiens
Database: Harmonizome dataset GeneRIF Biological Term Annotations
Description: carbamoyl-phosphate synthase 1, mitochondrial. The mitochondrial enzyme encoded by this gene catalyzes synthesis of carbamoyl phosphate from ammonia and bicarbonate. This reaction is the first committed step of the urea cycle, which is important in the removal of excess urea from cells. The encoded protein may also represent a core mitochondrial nucleoid protein. Three transcript variants encoding different isoforms have been found for this gene. The shortest isoform may not be localized to the mitochondrion. Mutations in this gene have been associated with carbamoyl phosphate synthetase deficiency, susceptibility to persistent pulmonary hypertension, and susceptibility to venoocclusive disease after bone marrow transplantation.[provided by RefSeq, May 2010] (NCBI Entrez Gene Database, 1373)
Set type: biological term
Association: gene-biological term associations from literature-supported statements describing functions of genes
Measurement: association by literature curation

Genes (5):
- NOX4 (NADPH oxidase 4)
- CPS1 (carbamoyl-phosphate synthase 1)
- MTHFR (methylenetetrahydrofolate reductase)
- MMUT (methylmalonyl-CoA mutase)
- DPEP1 (dipeptidase 1)
